GO term: protein phosphatase 2A binding
Species: Danio rerio
Database: Gene Ontology annotations
Description: Binding to protein phosphatase 2A.
Identifier: GO:0051721
Parent terms: is a protein phosphatase binding
Aspect: molecular function
Evidence codes: ISS sequence or structural similarity

Genes annotated directly (2):
- ensaa (endosulfine alpha a): enables, ISS
- mastl (microtubule associated serine/threonine kinase-like): enables, ISS
